# cytosol to endoplasmic reticulum transport (GO:0046967)

Organism: Homo sapiens
Source: miEAA, GO Annotations indirect mature

microRNAs (6):
hsa-miR-21-5p hsa-miR-346 hsa-miR-4323 hsa-miR-4690-3p hsa-miR-5685 hsa-miR-6840-3p
